Organism: Schizosaccharomyces pombe
Source: PomBase single-locus phenotype annotations

Genes whose perturbation gives this phenotype (2):
- omt3 (ncRNA): omt3delta (deletion, microscopy) PMID:31811152
- rhn1 (RNA polymerase II transcription termination factor): rhn1delta (deletion, microscopy) PMID:31811152

Phenotype: decreased homologous chromosome pairing at cis-acting homologous chromosome pairing region on chromosome 1
A cellular process phenotype in which homologous chromosome pairing during meiosis (synapsis) is decreased (i.e. occurs to a lower extent) at a cis-acting homologous chromosome pairing region on chromosome 1.
Identifier: FYPO:0007349
Synonyms: decreased homologous chromosome pairing at meiosis at cis-acting homologous chromosome pairing region on chromosome 1; decreased synapsis at cis-acting homologous chromosome pairing region on chromosome 1; reduced homologous chromosome pairing at cis-acting homologous chromosome pairing region on chromosome 1
Parent terms: is a decreased homologous chromosome pairing at cis-acting homologous chromosome pairing region
